Set: RNA polyadenylation
Species: Homo sapiens
Database: Harmonizome dataset GO Biological Process Annotations 2023
Description: The enzymatic addition of a sequence of adenylyl residues at the 3' end of an RNA molecule. (Gene Ontology, GO_0043631)
Link: http://amigo.geneontology.org/amigo/term/GO_0043631
Set type: biological process
Association: gene-biological process associations from curated gene annotations
Measurement: association by literature curation

Genes (26):
AHCYL1, APP, CDC73, CPSF1, CPSF2, CPSF3, CSTF3, GRSF1, HEXIM1, LEO1, MTPAP, PABPC1, PAPOLA, PAPOLB, PAPOLG, PCF11, PEX2, PNPT1, SCAF8, SSU72, SYMPK, TENT2, TENT4B, TUT1, WDR33,
ZCCHC7
